Organism: Homo sapiens
Source: miEAA, miRBase Seed family mature

microRNAs (2):
hsa-miR-5090 hsa-miR-6775-5p

microRNA set: CGGGGCA
